# normal viability in stationary phase during nitrogen limitation

Organism: Schizosaccharomyces pombe
Source: PomBase single-locus phenotype annotations

A cell population phenotype in which a normal proportion of cells in the population remains viable after entering stationary phase, under conditions of nitrogen limitation, such as in a medium that contains a low level of NH4Cl and no other nitrogen source.

Genes whose perturbation gives this phenotype (7):
- atf1 (Atf-CREB family transcription factor Atf1): atf1delta (deletion, cell growth assay) PMID:8557039
- cgs1 (cAMP-dependent protein kinase regulatory subunit Cgs1): cgs1-1 (unknown, Not assayed or wild type, cell growth assay) PMID:1657594
- med18 (mediator complex subunit Med18): sep11-556 (unknown, Not assayed or wild type, cell growth assay) PMID:10392445
- med31 (mediator complex subunit Med31): sep10-412 (unknown, Not assayed or wild type, cell growth assay) PMID:10392445
- med8 (RNA polymerase II mediator complex subunit Med8): sep15-598 (unknown, Not assayed or wild type, cell growth assay) PMID:10392445
- rpl15 (60S ribosomal protein eL15): rpl15delta (deletion, cell growth assay) PMID:28388826
- spt8 (SAGA complex subunit Spt8): sep9-307 (partial_nucleotide_deletion, Not assayed or wild type, cell growth assay) PMID:10392445

Identifier: FYPO:0004263
Synonyms: normal cell population viability in stationary phase during nitrogen limitation
Parent terms: is a normal viability in stationary phase
